Organism: Homo sapiens
Source: ChEA3 tissue library, brain
Content: genes co-expressed with the factor in samples of this tissue

Co-expressed genes (300):
GTF2IP4, SF3B1, KCTD3, EIF4G2, DENND5A, DDX17, CTNND1, GPM6B, SCARB2, TTLL8, MIR9-1HG, LANCL1, DIP2B, SEPHS2P1, CORO2B, PTPRS, NCAM1, GNAI2P2, UBA1, PHLDB1, PICALM, CTNNB1, TMBIM6, GNB1, SLC38A2,
ARHGEF2, RTL6, ADD1, MED13L, SCHIP1, FOXJ3, AMER2, ADAR, FAM168A, CELSR3, NR2C2, BTN3A1, PRRC2A, SEMA6A, SCD, TNPO2, OGT, PLXNB1, SPIRE1, RTN4, NXPH1, SORT1, SLC35A5, KIDINS220, PRRC2B,
SLAIN1, HMGCS1, SLC1A3, ARX, CEP170, WDR6, YWHAQ, TUBB8P1, SREBF2, EIF4A2, FXYD6, CLDND1, MTCL2, BACE1, ZKSCAN8, PJA2, CLASP2, QKI, UBC, CDK5R1, CAMSAP3, FOXO3, RAB6A, DDHD2, SEL1L,
NOMO1, NUMA1, DYNC1LI2, BTBD1, SCRN1, RIMKLB, ACACA, TRIB2, OGA, FNBP1L, PEA15, TRIM2, ANAPC2, SEPTIN3, AP2B1, BNIP3L, LIFR, RBL2, ROBO1, CLIP2, SMG5, SYT11, SEPTIN7, TSPAN5, FEM1B,
AFF4, GAB2, PARP6, TMTC2, MIB1, CPD, MATR3, PIP4K2B, LLGL1, ZNF532, MAT2A, RUSF1, ITPRID2, TMED7, PTPRZ1, MEGF9, CDKN1B, LRP4, SGSM2, HDAC5, MAPRE2, MGAT5, PPP2CB, AARS1, FRYL,
NLGN2, KMT2D, TOP2B, SLC35E2B, ANKFY1, ARHGAP21, SEMA6D, BSDC1, SP3, ITGAV, CGGBP1, MTSS1, RGMB, ATCAY, WNK1, UBR4, MUC22, ZNF704, PTPRG, GS1-304P7.1, PDE4B, PNMA1, IGSF3, ABCA3, ZMYND11,
TNKS2, CKB, HIP1R, MT-ND4, EXOC7, RP3-403A15.5, DDX6, TSSK5P, HSPA8, FAM131B, CSRNP2, HEY1, GRIA1, GNG2, SPAG9, GDI1, ZSWIM8, DCTN1, FLOT2, GLG1, KIF1B, RAP2A, DCHS1, TMX2, UBL3,
DDX3X, ATP2B4, CDC42BPA, ADO, PCDHGC3, ETV1, ZDHHC17, SOX9, TMEM65, CALCOCO1, ATAT1, NCOA4, XPO1, PREX1, DNER, IRF2BP1, CNTN2, MAP4, ASTN1, H1-0, MAN2C1, NPAS3, PHLPP1, NEO1, MYORG,
YWHAZ, MEGF8, UGT8, CNR1, ACO2, NECAP1, MTMR3, SCD5, KAT2B, SUB1, NYNRIN, CAND1, MAPK8, NLGN4X, PUM2, KIF5C, SEZ6L, IGLON5, PSAP, ATF2, NBEA, GLUD1, NEURL4, LRRC3B, CANX,
FAR1, KIF3C, IL6ST, MLLT6, SOS2, POLR2B, BIRC6, CICP14, XPR1, TUBB, PFN2, NCKAP1, HDAC10, WDFY3, TUBA1A, MAZ, MAN2A2, DNAAF9, MARF1, ERLEC1, PIKFYVE, SUGP2, ZC3H7B, DPYSL3, TRIO,
RASSF2, SECISBP2L, CCAR2, KIF21B, CRKL, IVNS1ABP, SH3BP5, SELENON, TMEM63A, TMEM94, SLC44A1, TCF4, G3BP2, KBTBD2, KANSL1, SFXN3, NRSN2, KDM3B, NIPA1, DYNC1H1, DENND11, MTSS2, MYT1, DTX3, FAM8A1,
RGL1, PTOV1, EDIL3, SUN2, TM9SF3, CRMP1, ZMYM2, CDC50A, NPR2, WDR26, SPTAN1, SERINC1, ATP9A, MT-CO1, MAPK1, COLGALT2, MEGF10, TAOK1, CHST3, UBE2H, MT-CYB, ISY1-RAB43, ATAD1, OBSCN, STX7

Transcription factor: POGK (pogo transposable element derived with KRAB domain)
